Disease: prenatal benign hypophosphatasia
Species: Homo sapiens
Database: GenCC gene-disease validity submissions
Identifier: MONDO:0700424

Genes (1):
- ALPL (alkaline phosphatase, biomineralization associated): supportive (autosomal dominant, Orphanet) PMID:10737975 PMID:17916236
